Organism: Homo sapiens
Source: Probes & Drugs

Targets (13):
- AMPC: biochemical pActivity 5.35
- DYRK1A (dual specificity tyrosine phosphorylation regulated kinase 1A): biochemical pActivity 6.32
- FBXO3 (F-box protein 3): biochemical pActivity 4.7
- MAPT (microtubule associated protein tau): biochemical pActivity 5.1
- HTT (huntingtin): biochemical pActivity 4.95
- L3MBTL1 (L3MBTL histone methyl-lysine binding protein 1): biochemical pActivity 4.45
- GAA (alpha glucosidase): biochemical pActivity 4.95
- SMN1 (survival of motor neuron 1, telomeric): biochemical pActivity 4.45
- RORC (RAR related orphan receptor C): biochemical pActivity 4.88
- POLB (DNA polymerase beta): biochemical pActivity 5.45
- KDM4E (lysine demethylase 4E): biochemical pActivity 4.6
- RECQL (RecQ like helicase): biochemical pActivity 4.8
- MAPK1 (mitogen-activated protein kinase 1): biochemical pActivity 4.55

Compound: PD228535
